Organism: Mus musculus (genes given as human orthologs)
Source: Harmonizome dataset MPO Gene-Phenotype Associations
Set type: phenotype
Association: gene-phenotype associations from phenotyping studies of knockout mice
Measurement: association by various assays depending on phenotype

Genes (25):
AGR2, C3, CCR1, CD44, CPA3, DSG3, FBN1, GAB2, HDC, ITGB7, KIT, KITLG, LYN, MAP3K14, MITF, NDST2, NFATC2IP, RABGEF1, SELE, SELP, SHARPIN, SPRED1, SRGN, STAT5A, TBXT

Gene set: abnormal mast cell number
an anomaly in the number of the cells that are found in almost all tissues, containing numerous basophilic granules and capable of releasing large amounts of histamine and heparin upon activation (Mammalian Phenotype Ontology, MP_0020203)
Link: http://www.informatics.jax.org/searches/Phat.cgi?id=MP:0020203
